Gene set: hsa-miR-331-5p
Species: Homo sapiens
Database: Harmonizome dataset TargetScan Predicted Conserved microRNA Targets
Link: http://www.targetscan.org/cgi-bin/targetscan/vert_70/targetscan.cgi?mirg=hsa-miR-331-5p
Set type: microRNA
Association: target gene-microRNA associations predicted using conserved miRNA seed sequences
Measurement: association by computational motif search

Genes (124):
LYN, CDH5, PARP8, PIERCE2, CCL21, FNDC3B, RAI2, FUT9, CTBS, BBX, TRAPPC8, CRBN, VIRMA, QRSL1, RASGRP1, HELZ, MAP3K2, LYVE1, TRAT1, MGST3, TMEM170B, EPHA4, IL13RA1, ARHGAP44, MYCN,
FOXG1, PPP1R3A, LDHAL6A, CNOT4, KPNA3, HTRA2, ERP44, MED8, DVL3, IGDCC3, ACVR1C, KIAA0408, CCNG2, ABCB5, CBR4, G2E3, USP12, MIDN, MPRIP, CYTH1, DLGAP2, PACRGL, SHC3, NR2C2, MAP3K20,
PCNX1, NAA50, NRARP, WAC, CELF4, CCN1, SLC9A6, DCAF8, BHLHE41, MYB, PDGFA, ATG7, UQCC1, H3-3A, APOOL, XPR1, CCNF, RAB2A, HOXC8, POLR3D, DIP2A, SMAD2, KCNK2, ELOVL4, SH3BGRL2,
UBL3, TOR1AIP2, ZNF566, TMEM184C, RNF170, TGFB2, MOSMO, ANTXR2, RAPGEF5, HDX, SCRT1, CAB39, SPATA13, B3GALNT2, HLF, RPGRIP1L, GATAD2B, SRGAP1, AGPS, KMT5A, SLC2A1, SRSF12, BCL11A, CLIC4, RASGRF1,
ARHGAP5, HYCC2, MTCL3, BCR, SYT9, TNRC6C, TMEM121B, MIB1, NHS, WIPF1, MBD2, NOL4L, KLLN, ANKRD12, DNAJC27, GRSF1, COL19A1, GDAP1, PTGR3, ZNF704, CCDC71L, ICMT, SCN2B, CREBZF
